Organism: Mus musculus
Source: miEAA, miRBase Seed family mature

microRNAs (1):
mmu-miR-8118

microRNA set: ACAAACA
